Organism: Canis lupus familiaris
Source: Gene Ontology annotations
Aspect: biological process
Evidence codes: IEA electronic annotation

Genes annotated directly (3):
- CASC3 (CASC3 exon junction complex subunit): involved in, IEA
- EIF4A3 (eukaryotic translation initiation factor 4A3): involved in, IEA
- RBM8A (RNA binding motif protein 8A): involved in, IEA

Further genes annotated to more specific terms (2):
- HNRNPAB (heterogeneous nuclear ribonucleoprotein A/B)
- DHX34 (DExH-box helicase 34)

GO term: regulation of nuclear-transcribed mRNA catabolic process, nonsense-mediated decay
Any process that modulates the frequency, rate or extent of nuclear-transcribed mRNA catabolic process, nonsense-mediated decay.
Identifier: GO:2000622
Synonyms: regulation of mRNA breakdown, nonsense-mediated decay; regulation of mRNA catabolic process, nonsense-mediated; regulation of mRNA catabolism, nonsense-mediated; regulation of mRNA degradation, nonsense-mediated decay; regulation of nonsense-mediated mRNA decay; regulation of nuclear mRNA catabolic process, nonsense-mediated decay
Parent terms: is a regulation of mRNA catabolic process
Regulates: regulates nuclear-transcribed mRNA catabolic process, nonsense-mediated decay
Child terms with annotated genes: negative regulation of nuclear-transcribed mRNA catabolic process, nonsense-mediated decay (2)
